Organism: Mus musculus
Source: Gene Ontology annotations
Aspect: molecular function
Evidence codes: IEA electronic annotation; ISO sequence orthology; ISS sequence or structural similarity

Genes annotated directly (1):
- Slc2a4 (solute carrier family 2 (facilitated glucose transporter), member 4): enables, ISS; ISO; IEA

GO term: D-glucose uniporter activity
Enables the transfer of a solute or solutes from one side of a membrane to the other according to the reaction: D-glucose(out) = D-glucose(in).
Identifier: GO:0015304
Synonyms: glucose uniporter activity
Parent terms: is a hexose uniporter activity; is a D-glucose transmembrane transporter activity
